Relations of Homo sapiens RPS4Y1 in curated interaction databases, through Pathway Commons

RPS4Y1 interacts with ACOT7 (BioGRID) [PMID 33961781]; ACTR3 (BioGRID) [PMID 33961781]; ACTR3B (BioGRID) [PMID 33961781]; AGPAT1 (BioGRID) [PMID 33961781]; AK3 (BioGRID) [PMID 33961781]; ALDOA (BioGRID) [PMID 33961781]; ANLN (BioGRID) [PMID 31586073]; AR (BioGRID) [PMID 32814769]; AURKB (BioGRID) [PMID 31586073]; CA5B (BioGRID) [PMID 33961781]; CALM1 (BioGRID) [PMID 15840729]; CALM2 (BioGRID) [PMID 15840729]; CALM3 (BioGRID) [PMID 15840729]; CBX8 (BioGRID) [PMID 24981860]; CCT3 (BioGRID) [PMID 33961781]; CD55 (BioGRID) [PMID 33961781]; CD81 (BioGRID) [PMID 23463506]; CDK7 (BioGRID) [PMID 36042349]; CHMP4B (BioGRID) [PMID 31586073]; CHMP4C (BioGRID) [PMID 31586073]; CIT (BioGRID) [PMID 31586073]; CLK1 (BioGRID) [PMID 26167880]; CYLD (BioGRID) [PMID 27591049]; CZIB (BioGRID) [PMID 33961781]; ECT2 (BioGRID) [PMID 31586073].
RPS4Y1 interacts with ESR2 (BioGRID) [PMID 29509190]; EZH2 (BioGRID) [PMID 36517590]; FGF11 (BioGRID) [PMID 28027390]; FOXO1 (BioGRID) [PMID 36964488]; FTL (BioGRID) [PMID 33961781]; HECTD3 (BioGRID) [PMID 33961781]; HEXIM1 (BioGRID) [PMID 29845934]; HINT3 (BioGRID) [PMID 33961781]; HSPBP1 (BioGRID) [PMID 33961781]; ICAM1 (BioGRID) [PMID 23463506]; IGSF8 (BioGRID) [PMID 23463506]; KIF14 (BioGRID) [PMID 31586073]; KIF20A (BioGRID) [PMID 31586073]; KIF23 (BioGRID) [PMID 31586073]; LARP7 (BioGRID) [PMID 29845934]; LIN28A (IntAct) [PMID 34816099]; LTV1 (BioGRID) [PMID 33961781]; MEOX2 (BioGRID) [PMID 32296183]; MEPCE (BioGRID) [PMID 29845934]; MYC (BioGRID) [PMID 35013218]; NCAPD3 (BioGRID) [PMID 33961781]; NEU2 (BioGRID) [PMID 33961781]; NEUROG3 (BioGRID) [PMID 33961781]; NR2C2 (BioGRID) [PMID 30463901]; NSD3 (BioGRID) [PMID 24981860].
RPS4Y1 interacts with PADI4 (BioGRID) [PMID 33961781]; PHYHIPL (BioGRID) [PMID 33961781]; PINK1 (BioGRID) [PMID 33961781]; PLEKHA4 (BioGRID) [PMID 31091453]; PRC1 (BioGRID) [PMID 31586073]; PRPS1 (BioGRID) [PMID 26186194, 28514442, 33961781]; RBKS (BioGRID) [PMID 33961781]; RNF2 (BioGRID) [PMID 24457600]; RPL10A (BioGRID) [PMID 33961781]; RPL23A (BioGRID) [PMID 33961781]; RPS15 (BioGRID) [PMID 33961781]; RPS19 (BioGRID) [PMID 33961781]; RPS4Y2 (BioGRID) [PMID 26186194, 28514442, 33961781]; RPS8 (BioGRID) [PMID 33961781]; RPSA2 (BioGRID) [PMID 33961781]; RUFY1 (BioGRID) [PMID 36282215]; SDC3 (BioGRID) [PMID 33961781]; SHMT2 (BioGRID) [PMID 33961781]; SLURP1 (BioGRID) [PMID 33961781]; SNIP1 (BioGRID) [PMID 30404004]; SOX2 (BioGRID) [PMID 34732716]; SPRTN (BioGRID) [PMID 33567341]; TMCC2 (BioGRID) [PMID 33961781]; UBE2O (BioGRID) [PMID 36273042]; UGT3A1 (BioGRID) [PMID 33961781].
RPS4Y1 interacts with WDR37 (BioGRID) [PMID 33961781]; WRAP53 (BioGRID) [PMID 33961781]; YTHDF1 (BioGRID) [PMID 33961781]; ZC3H10 (BioGRID) [PMID 33961781]; ZNF746 (BioGRID) [PMID 25315684]; ZNRD2 (BioGRID) [PMID 33961781]; ZRANB1 (BioGRID) [PMID 35944360]; ZZEF1 (BioGRID) [PMID 33961781].
RPS4Y1 is in a complex with FAU (CORUM) [PMID 14681386]; RPL10 (CORUM) [PMID 14681386]; RPL10A (CORUM) [PMID 14681386]; RPL11 (CORUM) [PMID 14681386]; RPL12 (CORUM) [PMID 14681386]; RPL13 (CORUM) [PMID 14681386]; RPL13A (CORUM) [PMID 14681386]; RPL14 (CORUM) [PMID 14681386]; RPL15 (CORUM) [PMID 14681386]; RPL17 (CORUM) [PMID 14681386]; RPL18 (CORUM) [PMID 14681386]; RPL18A (CORUM) [PMID 14681386]; RPL19 (CORUM) [PMID 14681386]; RPL21 (CORUM) [PMID 14681386]; RPL22 (CORUM) [PMID 14681386]; RPL23 (CORUM) [PMID 14681386]; RPL23A (CORUM) [PMID 14681386]; RPL24 (CORUM) [PMID 14681386]; RPL26 (CORUM) [PMID 14681386]; RPL27 (CORUM) [PMID 14681386]; RPL27A (CORUM) [PMID 14681386]; RPL28 (CORUM) [PMID 14681386]; RPL29 (CORUM) [PMID 14681386]; RPL3 (CORUM) [PMID 14681386]; RPL30 (CORUM) [PMID 14681386].
RPS4Y1 is in a complex with RPL31 (CORUM) [PMID 14681386]; RPL32 (CORUM) [PMID 14681386]; RPL34 (CORUM) [PMID 14681386]; RPL35 (CORUM) [PMID 14681386]; RPL35A (CORUM) [PMID 14681386]; RPL36 (CORUM) [PMID 14681386]; RPL36A (CORUM) [PMID 14681386]; RPL37 (CORUM) [PMID 14681386]; RPL37A (CORUM) [PMID 14681386]; RPL38 (CORUM) [PMID 14681386]; RPL39 (CORUM) [PMID 14681386]; RPL4 (CORUM) [PMID 14681386]; RPL41 (CORUM) [PMID 14681386]; RPL5 (CORUM) [PMID 14681386]; RPL6 (CORUM) [PMID 14681386]; RPL7 (CORUM) [PMID 14681386]; RPL7A (CORUM) [PMID 14681386]; RPL8 (CORUM) [PMID 14681386]; RPL9 (CORUM) [PMID 14681386]; RPL9P7 (CORUM) [PMID 14681386]; RPL9P8 (CORUM) [PMID 14681386]; RPLP0 (CORUM) [PMID 14681386]; RPLP1 (CORUM) [PMID 14681386]; RPLP2 (CORUM) [PMID 14681386]; RPS10 (CORUM) [PMID 14681386].
RPS4Y1 is in a complex with RPS11 (CORUM) [PMID 14681386]; RPS12 (CORUM) [PMID 14681386]; RPS13 (CORUM) [PMID 14681386]; RPS14 (CORUM) [PMID 14681386]; RPS15 (CORUM) [PMID 14681386]; RPS15A (CORUM) [PMID 14681386]; RPS16 (CORUM) [PMID 14681386]; RPS17 (CORUM) [PMID 14681386]; RPS18 (CORUM) [PMID 14681386]; RPS19 (CORUM) [PMID 14681386]; RPS2 (CORUM) [PMID 14681386]; RPS20 (CORUM) [PMID 14681386]; RPS21 (CORUM) [PMID 14681386]; RPS23 (CORUM) [PMID 14681386]; RPS24 (CORUM) [PMID 14681386]; RPS25 (CORUM) [PMID 14681386]; RPS26 (CORUM) [PMID 14681386]; RPS27 (CORUM) [PMID 14681386]; RPS27A (CORUM) [PMID 14681386]; RPS28 (CORUM) [PMID 14681386]; RPS29 (CORUM) [PMID 14681386]; RPS3 (CORUM) [PMID 14681386]; RPS3A (CORUM) [PMID 14681386]; RPS4X (CORUM) [PMID 14681386]; RPS5 (CORUM) [PMID 14681386].
RPS4Y1 is in a complex with RPS6 (CORUM) [PMID 14681386]; RPS7 (CORUM) [PMID 14681386]; RPS8 (CORUM) [PMID 14681386]; RPS9 (CORUM) [PMID 14681386]; RPSA (CORUM) [PMID 14681386]; UBA52 (CORUM) [PMID 14681386].